GO term: gut granule membrane
Species: Caenorhabditis elegans
Database: Gene Ontology annotations
Description: The membrane of a gut granule, a lysosome-related organelle contained within the intestinal cells of the nematode C. elegans.
Identifier: GO:0044841
Parent terms: is a cytoplasmic vesicle membrane; part of gut granule
Aspect: cellular component
Evidence codes: IDA direct assay

Genes annotated directly (3):
- cdf-2 (Cation efflux protein cytoplasmic domain-containing protein): located in, IDA PMID:20148972; IDA PMID:22225878; IDA PMID:22916203
- glo-1 (Ras-related protein Rab): located in, IDA PMID:22916203
- lmp-1 (LAMP family protein lmp-1): located in, IDA PMID:10862717; IDA PMID:22225878; IDA PMID:22916203
